Organism: Xenopus tropicalis
Source: Alliance of Genome Resources disease annotations
Evidence codes: IEA electronic annotation

Associated genes (1):
- atrx (ATRX chromatin remodeler): implicated via orthology, IEA based on ATRX (Hsa)

Disease: alpha-thalassemia myelodysplasia syndrome
A syndrome characterized by acquired alpha-thalassemia in association with a multilineage myelodysplasia that has material basis in somatic mutation in the ATRX gene on chromosome Xq21.1.
Identifier: DOID:0112125
Synonyms: acquired HbH disease; acquired hemoglobin H disease; alpha-thalassemia-myelodysplastic syndrome; ATMDS
Parent terms: is a X-linked monogenic disease; is a myelodysplastic syndrome; is a alpha thalassemia
